Disease: spermatogenic failure 83
Species: Homo sapiens
Database: Rat Genome Database disease ontology annotations
Description: A spermatogenic failure characterized by asthenozoospermia and multiple flagella morphological defects due to loss in the inner dynein arms that has material basis in homozygous mutation in the DNALI1 gene on chromosome 1p34.3.
Identifier: DOID:0070582
Synonyms: SPGF83
Parent terms: is a autosomal recessive disease; is a spermatogenic failure; is a Asthenozoospermia
Evidence codes: IAGP association of genotype and phenotype

Genes annotated directly (1):
- DNALI1 (dynein axonemal light intermediate chain 1): IAGP from ClinVar; IAGP from OMIM; IAGP from ClinVar PMID:25741868
